Gene list: TOURETTES SYNDROME OR OBSESSIVE-COMPULSIVE DISORDER
Species: Homo sapiens
Database: Enrichr library GWAS Catalog 2025
Set type: genes mapped to variants associated with a trait
Resource: https://www.ebi.ac.uk/gwas

Genes (20):
ACOD1, ANKRD18A, ATP9A, CAMTA1, CHMP2B, CLN5, CYLC2, FBXL3, GBA3, KCTD12, LSAMP, MYCBP2, NECTIN1, NFATC2, POSTN, POU1F1, SALL4, TRPC4, TXNL1, WDR7
